Organism: Rattus norvegicus
Source: Alliance of Genome Resources disease annotations
Evidence codes: IEA electronic annotation

Associated genes (4):
- Rps28 (ribosomal protein S28): implicated via orthology, IEA based on RPS28 (Hsa)
- Rps28-ps3 (ribosomal protein S28, pseudogene 3): implicated via orthology, IEA based on RPS28 (Hsa)
- Rps28-ps4 (ribosomal protein S28, pseudogene 4): implicated via orthology, IEA based on RPS28 (Hsa)
- Rps28-ps5 (ribosomal protein S28, pseudogene 5): implicated via orthology, IEA based on RPS28 (Hsa)

Disease: Diamond-Blackfan anemia 15 with mandibulofacial dysostosis
A Diamond-Blackfan anemia characterized by Diamond-Blackfan anemia and mandibulofacial dysostosis (micrognathia, downslanting palpebral fissures, submucosal cleft palate or bifid uvula, and malar hypoplasia) that has material basis in heterozygous mutation in the RPS28 gene on chromosome 19p13.2.
Identifier: DOID:0111894
Synonyms: DBA15; RPS28-RELATED CONDITION
Parent terms: is a autosomal dominant disease; is a Diamond-Blackfan anemia; is a Mandibulofacial Dysostosis
